Organism: Homo sapiens
Source: Gene Ontology annotations
Aspect: molecular function
Evidence codes: IBA biological aspect of ancestor; IDA direct assay; IEA electronic annotation

Genes annotated directly (4):
- SCAF4 (SR-related CTD associated factor 4): enables, IDA PMID:31104839; IBA; IEA
- SCAF8 (SR-related CTD associated factor 8): enables, IDA PMID:31104839; IEA
- LEO1 (LEO1 component of Paf1/RNA polymerase II complex): enables, IBA
- PCIF1 (phosphorylated CTD interacting factor 1): enables, IDA PMID:32814042

GO term: RNA polymerase II C-terminal domain phosphoserine binding
Binding to phosphorylated serine residues in the C-terminal domain of RNA polymerase II.
Identifier: GO:1990269
Synonyms: RNA Pol II C-terminal domain phosphoserine binding; RNAP II C-terminal domain phosphoserine binding
Parent terms: is a phosphoserine residue binding; is a RNA polymerase II C-terminal domain binding
